FOXK2 (forkhead box K2)
Homo sapiens, ChEA3 tissue library, lymphatic

Content: genes co-expressed with the factor in samples of this tissue

Co-expressed genes (300):
CERS6 BAHD1 EIF4ENIF1 JRK ZNF629 ZFTA NBPF1 SVIL2P FUT4 BRD3OS RP11-123K3.4 LRRC8B ZBTB45P1 KIAA1614 E2F4 FIGNL2 CSPG4P11 R3HDM2 EYA4 HCG22 BDNF MNT TTC36 RP11-402G3.5 AMMECR1L
AC213203.1 AC005779.2 TSSK1B NR2E3 AC092835.2 CEP164P1 CD99P1 RP11-392E22.5 AC007875.2 CTD-2313N18.7 NEURL4 CDIPTOSP CSNK1G1 SRP54-AS1 VPS11 RP11-128B16.5 SMIM2 H2BC1 DEFB109B RNASE11 RP11-574E24.3 POLDIP2 CTD-2547E10.6 RP11-1223D19.1 TRPC5OS
CT62 RP11-885B4.2 SPNS1 RASA4DP HSFY2 MBLAC1 RP3-511B24.5 CATSPERZ SLC71A3P RP11-303G3.6 HMGB3P20 KIF27 ENPP7P1 AC009120.3 RP11-1223D19.2 ADAM7 CXorf51B CCDC179 RP1-172N19.1 TDH TMEM265 PGBD4P3 POM121L9P RP1-302G2.5 FAM238A
GS1-259H13.13 RP4-614O4.11 TPTE SMURF1 ANKRD20A5P RP11-407P15.1 GFOD3P PPP1R2B PCBP2P1 RP11-343C2.7 TRIM26BP TRGV1 OR7E47P RP11-346J10.2 SMURF2P1 RP5-937E21.8 RP3-465N24.5 CTB-161M19.2 CCDC150P1 TUBA3C RP11-382B18.5 ALX3 RP11-402G3.3 NUPR2 SUGT1P1
WEE2 ZNF518A RNY4P13 MRPL35P3 RP11-505K9.4 BMS1 ATE1OSP RP11-141C7.2 STRIP1 CST13P HCG27 PCBP2 DEFB109D WASHC2FP RP11-206L10.8 ALG1L2 FAM236A RP11-475I24.9 DCP1A TBC1D14 C16orf82 CTD-2666L21.1 CFAP99 ZRANB1 GPR79P
PARGP1 RIOX1 ANKRD18CP TUBA1B XX-FW81066F1.2 RP1-283E3.4 PDXDC1 RP11-111F5.5 INCA1 PFN1P4 AC096579.13 AC068279.3 CASP8AP2 MIPEPP3 RP11-73B2.6 AC016582.2 PGAM2 AC004381.8 RPS21P4 TAF1 LIAT1 RP11-6B6.3 ZNF512 PDZK1P1 ZNF710
CCDC180 RP4-533D7.3 PPP1R2 AC006116.20 RFX4 GNRHR RP11-508N22.9 GS1-600G8.4 WASHC2EP PFN1P3 GLUD1P2 RPL23AP53 ESRRAP2 RP11-795F19.5 RP11-249L12.1 RP11-23J9.6 CAPN3 SSUH2 PDPR PDPK1 AC007228.8 AC130709.1 PPFIA1 FAM187A ZNF154
CSPG4P10 RP13-33H18.1 RP11-262H14.11 AF011889.5 RP11-690I21.3 BBOF1 DONSON BMS1P3 AC010547.9 TEX21P RP13-726E6.2 PRIM2 BMS1P7 BMS1P4 PPP1R2P1 ZBTB45 AC093642.5 NBPF5P OR7E126P TUBA3E GPR162 OR5BK1P RP11-84A14.6 RP11-369J21.13 RP11-43F13.1
RP11-763B22.3 RP11-69A21.2 LRRC77P RP11-15H20.8 LINC00674 RP11-141C7.5 ANOS2P TRGV2 RP11-192I24.1 CCDC196 ZBED1 FDPSP7 RP11-106M3.2 INHCAP ABHD16A FER1L5 PKD1L3 CSPG4P5 RP11-322N21.2 RP11-50E11.2 ARMH4 LRRC7 AC008132.13 LRRC37BP1 ZNF705EP
ZFP90 RP4-777O23.3 ARHGEF38 RP11-343C2.9 ADPRHL1 ZSWIM8 PDPK2P MRPS31P4 RP11-252A24.2 MATN1 GAPDHS KIZ FADD SPDYE18 AC131097.4 RBBP4P2 SUZ12P1 PRM2 KDM4A CPT2 XXBAC-BPG32J3.20 IFT70B ZNF839 RPL7P42 PINK1
SCAMP1 RP11-643G16.4 RPSAP41 CH17-478G19.2 IMPA1P1 TPTEP1 IQCH DNAAF4 FBXL19 SLC25A51 FGF11 C20orf204 MRPS31P5 SCN3A CCDC200 ADAM6 RP11-108M9.5 AL450992.6 ZNF550 RP11-55J15.2 LA16C-306E5.2 PLA2G15 RP11-611O2.3 PFN1P6 RP11-27I1.4
DNAJB13 UBE2Q2P1 CHFR RP1-37E16.12 PARG CSNK2A1 POLR1HASP RP5-1065J22.4 KIF28P BMS1P2 OBI1 RPL23AP1 ANTXRL PARP4P3 RP11-756A22.7 PSPC1P1 RP11-574K11.31 RPL23AP87 KCNJ13 RP11-145E5.5 RP11-6L6.2 FAM90A2P C11orf97 AC010980.2 CCL27
